# Macrophages, Spinal cord

Organism: Mus musculus
Source: singleCellBase
Tissue: Spinal cord

Markers, PMID 32149735 (4):
Lyz2, Cd68, Cd14, Ly6c2

Markers, PMID 33029008 (2):
- Lyve1 (lymphatic vessel endothelial hyaluronan receptor 1)
- Mrc1 (mannose receptor, C type 1)

Papers: Angiopoietin-2 blockade ameliorates autoimmune neuroinflammation by inhibiting leukocyte recruitment into the CNS | Neonatal microglia-organized scar-free spinal cord repair
